# MHC protein binding

Organism: Macaca mulatta
Source: Gene Ontology annotations
Aspect: molecular function
Evidence codes: IBA biological aspect of ancestor; IEA electronic annotation

Binding to a major histocompatibility complex molecule; a set of molecules displayed on cell surfaces that are responsible for lymphocyte recognition and antigen presentation.

Genes annotated directly (4):
- MARCHF8 (membrane associated ring-CH-type finger 8): enables, IBA
- MAMU-DOB (major histocompatibility complex, class II, DO beta): enables, IEA
- MARCHF1 (membrane associated ring-CH-type finger 1): enables, IBA
- TAP2 (transporter 2, ATP binding cassette subfamily B member): enables, IEA

Further genes annotated to more specific terms (19):
- PSMB8 (proteasome 20S subunit beta 8)
- CD81 (CD81 molecule)
- KLRD1 (killer cell lectin like receptor D1)
- LAG3 (lymphocyte activating 3)
- DERL1 (derlin 1)
- CD244 (CD244 molecule)
- CD8B (CD8 subunit beta)
- LILRB1 (leukocyte immunoglobulin like receptor B1)
- COL2A1 (collagen type II alpha 1 chain)
- ATP5F1A (ATP synthase F1 subunit alpha)
- TUBB (tubulin beta class I)
- CD4 (CD4 molecule)
- MAMU-E (major histocompatibility complex, class I, E)
- CYRIB (CYFIP related Rac1 interactor B)
- CD74 (CD74 molecule)
- MFSD6 (major facilitator superfamily domain containing 6)
- FCRL6 (Fc receptor like 6)
- KLRK1 (killer cell lectin like receptor K1)
- VCP (valosin containing protein)

Identifier: GO:0042287
Synonyms: major histocompatibility complex binding
Parent terms: is a signaling receptor binding
Child terms with annotated genes: MHC class Ib protein binding (4); MHC class I protein binding (11); MHC class II protein binding (6)
